ZNF460 (zinc finger protein 460)
Homo sapiens, ChEA3 tissue library, brain

Content: genes co-expressed with the factor in samples of this tissue

Co-expressed genes (300):
TAOK1, BIRC6, DST, VPS13C, ZNF483, HERC1, TTN, LRRC7, LRP1B, MACF1, WDFY3, ADGRB3, PCDH9, SACS, ANKRD36BP2, BLTP1, ARHGAP5, EPHA6, PLCG2, FAT3, SMG1P1, NRSN1, FUT9, NBEA, GRIN2B,
B4GALNT2, SMG1P3, CSMD3, MYO9A, RALGAPA1, ZNF638, CSRNP3, DNAH6, DGKI, DDX6, AP000769.1, GUCY1A2, CDKL5, ANK2, BLOC1S6, TNIK, ALMS1, VPS13D, LYST, TULP4, MAP2, MYCBP2, WDPCP, AKT3, VCPIP1,
SLC8A1, APC, KPNA5, CHD9, ERBB4, ERVW-1, ATP9B, DMXL2, BTBD8, FAM241A, NEDD4, NAV3, ATM, SYNE1, DNAH7, NTRK3, AL023806.1, TMEM182, KLHL24, ARHGEF12, TIGD1, NF1, RYR2, ARAP2, FRYL,
RLIM, ZDBF2, IL1RAPL1, PTPN4, HECTD1, HIPK3, TMEM45A, TRPS1, DMD, CCDC125, GRIA2, CEP350, PUS7L, KYNU, SPTBN1, HELZ, HAPSTR1, UBR3, VPS13A, ODF2L, RYR3, CPLANE1, NFAT5, SULT1B1, GXYLT1P3,
MED13, UNC80, RAPGEF2, AKAP11, TMEM132B, RABGAP1L, ZNF91, APLF, RANBP2, ADGRL3, RGPD6, RPAP2, ZMYM2, EXOC6B, TANC2, USP34, SYT16, SMG1, CSMD1, MAN2A1, PCNX1, CACNA1E, BMPR2, MAGI2, ATRNL1,
ATP13A4, SNX13, UBE3A, FTO, C4orf50, PEG3, MCF2L2, FSIP2, CFAP54, ASB3, XAF1, FRK, DMXL1, CYB5R4, RIMBP3, CCSER1, SFT2D2, AKR1B15, CLASP2, USP9X, LIFR, PDE4DIP, CAPS2, NRXN1, FAM169A,
FLRT2, RPL39P29, DOCK4, PCDH11X, TMEM212, DNAJC10, HYDIN2, PDE4D, CHL1, CFLAR, TRIM2, LRRTM2, PCM1, SESN3, ADAM32, KALRN, NBAS, KCNE4, DLG2, FNIP1, ERBIN, ZNF736, TBC1D8B, KCNA4, HECW2,
PJA2, PREX2, ATP8A1, BRAF, GABRA4, MYO5A, ATXN1, KCTD16, VPS13B, CYSLTR1, CCSAP, ARHGAP21, DZIP3, USP32, NALCN, PIKFYVE, MON2, GRM5, JMY, MRTFB, WDR74, DPY19L2P2, FBXO15, CFAP69, RGPD8,
GRM7, DLG1, BRWD1, CEP170, ATP2B1, DOCK10, GADL1, ASTN2, PTK2, PPP1R9A, OSBPL8, AC008072.1, JMJD1C, LNPEP, WDR17, PEAK1, TMOD2, ARHGAP20, MIPOL1, KCNH5, MDN1, SLC1A2, ZEB2, SAMD12, CHD6,
KCNV1, STXBP5, ADGRV1, ACOX1, ABCC9, SCN1A, DOP1A, SPRED1, DGKB, OPA1, ZNF292, PIK3C3, PDP1, SMG1P5, MGA, SHC4, FRY, DPY19L2P1, FAM228B, FMN1, ANKIB1, PCLO, DYNC2H1, TET2, CRPPA,
RP11-667F9.1, ZBTB37, RELCH, GOLGB1, TBC1D8, HTN1, ITPR2, SHC3, ATP10B, HACE1, SEPTIN7, ACOT11, EPS15, FAM171B, PARGP1, RANBP3L, ERC2, UBR5, LSAMP, NDUFS1, MORC4, RPS29P22, MPDZ, SNX18P3, ZSCAN30,
UGGT2, RASEF, PCMTD1, IQCJ, SHISA9, TRIP12, ABCA5, ZYG11B, CLN5, SATB2, DENND4A, ANKRD44, HIVEP2, SMARCA2, PPFIA2, PLCB1, PIK3CA, LPGAT1, HOMER1, KIAA1328, INTU, NEK10, LMBRD2, MED12L, PHC3
